Equus caballus: curated Gene Ontology annotations (part 2 of 6)
Source: UniProt-GOA
Evidence codes: EXP inferred from experiment; IDA direct assay; IMP mutant phenotype; IPI physical interaction; ISS sequence or structural similarity; NAS non-traceable author statement; TAS traceable author statement

protein dimerization activity (molecular function, GO:0046983)
- HSP90AB1: enables, ISS

protein domain specific binding (molecular function, GO:0019904)
- ANGEL1: enables, ISS

protein heterodimerization activity (molecular function, GO:0046982)
- TPM4: enables, ISS

protein homodimerization activity (molecular function, GO:0042803)
- ANG (Angiogenin): enables, ISS
- ACTN1: enables, ISS
- TLR9: enables, IDA PMID:25686612
- SLC9A9: enables, IDA PMID:33118634
- PTPRO: enables, ISS
- TPM4: enables, ISS
- NRF1: enables, ISS
- TGFB2: enables, ISS

protein kinase activator activity (molecular function, GO:0030295)
- MT3: enables, ISS

protein kinase activity (molecular function, GO:0004672)
- B1AB88: enables, ISS
- RIPK3 (Receptor-interacting serine/threonine-protein kinase 3): enables, ISS (part of necroptotic signaling pathway)

protein kinase binding (molecular function, GO:0019901)
- SKI: enables, ISS

protein sequestering activity (molecular function, GO:0140311)
- CLU: enables, ISS

protein serine kinase activity (molecular function, GO:0106310)
- PGK1: enables, ISS

protein serine/threonine kinase activity (molecular function, GO:0004674)
- PAK1: enables, ISS
- RIPK3: enables, ISS

protein serine/threonine phosphatase activity (molecular function, GO:0004722)
- PPM1F: enables, ISS
- DUSP29: enables, ISS

protein tyrosine kinase activity (molecular function, GO:0004713)
- TYRO3: enables, ISS

protein tyrosine phosphatase activity (molecular function, GO:0004725)
- PTPRO: enables, ISS
- DUSP29: enables, ISS

protein tyrosine/serine/threonine phosphatase activity (molecular function, GO:0008138)
- DUSP29: enables, ISS

protein-containing complex binding (molecular function, GO:0044877)
- MYC: enables, ISS
- CRIPT: enables, ISS
- F6QQS4: enables, ISS

protein-macromolecule adaptor activity (molecular function, GO:0030674)
- HSPA8: enables, ISS

proton channel activity (molecular function, GO:0015252)
- MT-ATP6 (ATP synthase F(0) complex subunit a): enables, ISS

proton-dependent oligopeptide secondary active transmembrane transporter activity (molecular function, GO:0005427)
- CDH17 (Cadherin-17): enables, ISS

pyridoxal phosphate binding (molecular function, GO:0030170)
- ALB: enables, ISS

receptor ligand activity (molecular function, GO:0048018)
- VEGFA: enables, ISS

receptor ligand inhibitor activity (molecular function, GO:0141069)
- HSP90AB1: enables, ISS

receptor signaling protein tyrosine kinase inhibitor activity (molecular function, GO:0030294)
- HYAL3: enables, ISS

retinal dehydrogenase (NAD+) activity (molecular function, GO:0001758)
- ALDH1A1: enables, ISS

retinoid binding (molecular function, GO:0005501)
- PTGDS: enables, ISS

ribonucleoprotein complex binding (molecular function, GO:0043021)
- MDM2: enables, ISS

sequence-specific DNA binding (molecular function, GO:0043565)
- TFAP2B: enables, ISS
- ESR1 (Estrogen receptor): enables, ISS
- BMAL1: enables, ISS
- Scx: enables, ISS

serine-type endopeptidase activity (molecular function, GO:0004252)
- F7BJD8: enables, ISS
- PROC (Vitamin K-dependent protein C): enables, ISS

serine-type peptidase activity (molecular function, GO:0008236)
- HPN (Serine protease hepsin): enables, ISS

siRNA binding (molecular function, GO:0035197)
- TLR9: enables, ISS

signaling receptor activity (molecular function, GO:0038023)
- PLA2R1: enables, ISS

signaling receptor binding (molecular function, GO:0005102)
- TGFB2: enables, ISS

signaling receptor complex adaptor activity (molecular function, GO:0030159)
- MAGI2: enables, ISS

single-stranded DNA binding (molecular function, GO:0003697)
- HMGB2: enables, ISS

sodium ion binding (molecular function, GO:0031402)
- CAPN3: enables, ISS

sodium:proton antiporter activity (molecular function, GO:0015385)
- SLC9A9: enables, IDA PMID:33118634

solute:inorganic anion antiporter activity (molecular function, GO:0005452)
- SLC4A1: enables, ISS
- SLC22A6 (Major facilitator superfamily (MFS) profile domain-containing protein): enables, ISS

steroid 17-alpha-monooxygenase activity (molecular function, GO:0004508)
- CYP17A1: enables, ISS

steroid binding (molecular function, GO:0005496)
- ESR1: enables, ISS

structural constituent of bone (molecular function, GO:0008147)
- BGLAP: enables, ISS

structural constituent of muscle (molecular function, GO:0008307)
- CAPN3: enables, ISS

sulfate transmembrane transporter activity (molecular function, GO:0015116)
- SLC26A2 (Sulfate transporter): enables, ISS

supercoiled DNA binding (molecular function, GO:0097100)
- HMGB1: enables, ISS
- HMGB2: enables, ISS
- PSIP1: enables, ISS
- K9K2L5: enables, ISS

superoxide dismutase activity (molecular function, GO:0004784)
- SOD2: enables, ISS
- SOD1 (Superoxide dismutase [Cu-Zn]): enables, ISS

thiamine phosphate phosphatase activity (molecular function, GO:0042131)
- ACP3: enables, ISS

thiocyanate peroxidase activity (molecular function, GO:0036393)
- EPX: enables, IDA PMID:11485572

thrombin-activated receptor activity (molecular function, GO:0015057)
- F2R: enables, ISS

thyroid hormone binding (molecular function, GO:0070324)
- F7BJD8: enables, ISS

titin binding (molecular function, GO:0031432)
- CAPN3: enables, ISS

toxic substance binding (molecular function, GO:0015643)
- ALB: enables, ISS

transcription cis-regulatory region binding (molecular function, GO:0000976)
- NFKB1: enables, ISS
- NKX3-1: enables, ISS
- BMAL1: enables, ISS

transcription coactivator activity (molecular function, GO:0003713)
- PPARGC1A: enables, ISS
- PSIP1: enables, ISS
- MED1: enables, ISS
- CTNNB1: enables, ISS

transcription coregulator activity (molecular function, GO:0003712)
- MED1: enables, ISS

transcription corepressor activity (molecular function, GO:0003714)
- HDAC3 (Histone deacetylase 3): enables, ISS
- MED1: enables, ISS

transcription regulator inhibitor activity (molecular function, GO:0140416)
- NKX3-1: enables, ISS

transferrin receptor activity (molecular function, GO:0004998)
- TFRC (Transferrin receptor protein 1): enables, ISS

transforming growth factor beta binding (molecular function, GO:0050431)
- TGFB3: enables, ISS

transforming growth factor beta receptor binding (molecular function, GO:0005160)
- TGFB2: enables, ISS

translation elongation factor activity (molecular function, GO:0003746)
- EEF1A1: enables, ISS

transmembrane receptor protein tyrosine phosphatase activity (molecular function, GO:0005001)
- PTPRM: enables, ISS

transmembrane transporter activity (molecular function, GO:0022857)
- SLC22A6: enables, ISS

triacylglycerol lipase activity (molecular function, GO:0004806)
- PNLIP: enables, ISS

tryptophan 5-monooxygenase activity (molecular function, GO:0004510)
- TPH2 (Tryptophan 5-hydroxylase 2): enables, ISS

type I transforming growth factor beta receptor binding (molecular function, GO:0034713)
- TGFB1: enables, ISS
- E0A923: enables, ISS
- TGFB3: enables, ISS

type II activin receptor binding (molecular function, GO:0070699)
- MAGI2: enables, ISS

type II transforming growth factor beta receptor binding (molecular function, GO:0005114)
- TGFB1: enables, ISS
- E0A923: enables, ISS
- TGFB3: enables, ISS
- TGFB2: enables, ISS

type III transforming growth factor beta receptor binding (molecular function, GO:0034714)
- TGFB1: enables, ISS
- E0A923: enables, ISS
- TGFB3: enables, ISS
- TGFB2: enables, ISS

ubiquitin binding (molecular function, GO:0043130)
- MDM2: enables, ISS

ubiquitin protein ligase activity (molecular function, GO:0061630)
- MDM2: enables, ISS

ubiquitin protein ligase binding (molecular function, GO:0031625)
- SKI: enables, ISS
- CLU: enables, ISS

unmethylated CpG binding (molecular function, GO:0045322)
- TLR9: enables, IDA PMID:25686612

vascular endothelial growth factor receptor 1 binding (molecular function, GO:0043183)
- VEGFA: enables, ISS

vascular endothelial growth factor receptor 2 binding (molecular function, GO:0043184)
- VEGFA: enables, ISS

vascular endothelial growth factor receptor binding (molecular function, GO:0005172)
- VEGFA: enables, ISS

vasopressin receptor activity (molecular function, GO:0005000)
- INPP5K: enables, ISS

vinculin binding (molecular function, GO:0017166)
- ACTN1: enables, ISS

virus receptor activity (molecular function, GO:0001618)
- HYAL3: enables, ISS; NOT enables, ISS in interaction with taxon 11746

voltage-gated sodium channel activity (molecular function, GO:0005248)
- SCN4A (Sodium channel protein type 4 subunit alpha): enables, ISS

water channel activity (molecular function, GO:0015250)
- AQP2 (Aquaporin-2): enables, ISS
- AQP11 (Aquaporin-11): enables, IDA PMID:27107718

wide pore channel activity (molecular function, GO:0022829)
- GSDME: enables, ISS

zinc ion binding (molecular function, GO:0008270)
- SKI: enables, ISS
- MMP13: enables, ISS
- P02801 (Metallothionein-1B): enables, ISS
- TES (Testin): enables, ISS
- MME: enables, ISS
- DPEP1: enables, ISS
- TIMP3 (Metalloproteinase inhibitor 3): enables, ISS
- MT3: enables, ISS
- P02800 (Metallothionein-1A): enables, ISS

AIM2 inflammasome complex (cellular component, GO:0097169)
- CASP1: part of, ISS

FAR/SIP/STRIPAK complex (cellular component, GO:0090443)
- CTTNBP2 (Cortactin-binding protein 2): part of, ISS

Golgi apparatus (cellular component, GO:0005794)
- ARL1: located in, ISS
- PTGDS: located in, ISS
- PROC: located in, ISS
- LITAF: located in, ISS
- PDE2A: located in, ISS
- TLR2 (Toll-like receptor 2): located in, ISS

Golgi membrane (cellular component, GO:0000139)
- PLA2G4A: located in, ISS

IPAF inflammasome complex (cellular component, GO:0072557)
- CASP1: part of, ISS

NLRP1 inflammasome complex (cellular component, GO:0072558)
- CASP1: part of, ISS

NLRP3 inflammasome complex (cellular component, GO:0072559)
- CASP1: part of, ISS

P-TEFb complex (cellular component, GO:0070691)
- CCNT1: part of, ISS

Prp19 complex (cellular component, GO:0000974)
- HSPA8: part of, ISS

T-tubule (cellular component, GO:0030315)
- CAPN3: located in, ISS

Z disc (cellular component, GO:0030018)
- CAPN3: located in, ISS
- NEBL: located in, ISS
- SLC4A1: located in, ISS

acrosomal membrane (cellular component, GO:0002080)
- TEKT3 (Tektin): located in, ISS

acrosomal vesicle (cellular component, GO:0001669)
- CXADR: located in, ISS

actin cytoskeleton (cellular component, GO:0015629)
- TPM4: located in, ISS
- ACTB: located in, ISS

actin filament (cellular component, GO:0005884)
- AIF1: colocalizes with, ISS

activin A complex (cellular component, GO:0043509)
- INHBA: part of, ISS

adherens junction (cellular component, GO:0005912)
- CXADR: located in, ISS
- AHI1 (Jouberin): located in, ISS
- CTNNB1: located in, ISS
- PTPRM: located in, ISS

alphav-beta3 integrin-IGF-1-IGF1R complex (cellular component, GO:0035867)
- IGF1: part of, ISS

alveolar lamellar body (cellular component, GO:0097208)
- NAPSA: located in, ISS
- F7BJD8: located in, ISS

apical part of cell (cellular component, GO:0045177)
- DPEP1: located in, ISS

apical plasma membrane (cellular component, GO:0016324)
- AQP2: located in, ISS
- ANXA1: located in, ISS
- SLC2A5: located in, ISS
- SLC4A2: located in, ISS
- CFTR: located in, ISS
- PTPRO: located in, ISS
- CD34: located in, ISS
- HYAL3: located in, ISS
- SLC26A2: located in, ISS
- CD44 (CD44 antigen): located in, ISS

apicolateral plasma membrane (cellular component, GO:0016327)
- CXADR: located in, ISS

aryl hydrocarbon receptor complex (cellular component, GO:0034751)
- HSP90AB1: part of, ISS

autolysosome (cellular component, GO:0044754)
- FTL: located in, ISS

axon (cellular component, GO:0030424)
- MME: located in, ISS
- ALDH1A1: located in, ISS

basal plasma membrane (cellular component, GO:0009925)
- CD34: located in, ISS

basolateral plasma membrane (cellular component, GO:0016323)
- AQP2: located in, ISS
- CXADR: located in, ISS
- ANXA1: located in, ISS
- SLC4A2: located in, ISS
- ATP1A1: located in, ISS
- F6QQS4: located in, ISS
- SLC4A1: located in, ISS
- SLC22A6: located in, ISS
- CDH17: located in, ISS (part of colon)

beta-catenin destruction complex (cellular component, GO:0030877)
- CTNNB1: part of, ISS

beta-catenin-TCF7L2 complex (cellular component, GO:0070369)
- CTNNB1: part of, ISS

bicellular tight junction (cellular component, GO:0005923)
- ACTN1: located in, ISS
- CXADR: located in, ISS
- MAGI2: located in, ISS

blood microparticle (cellular component, GO:0072562)
- TGFB1: located in, ISS
- E0A923: located in, ISS

brush border (cellular component, GO:0005903)
- MME: located in, ISS
- VCL (Vinculin): located in, ISS

catenin complex (cellular component, GO:0016342)
- CTNNB1: part of, ISS

caveola (cellular component, GO:0005901)
- F2R: located in, ISS
- CAV1: located in, ISS
- CAV2: located in, ISS PMID:15703204
- F6QQS4: located in, ISS
- PTGIS: located in, ISS

cell body (cellular component, GO:0044297)
- ACTA1 (Actin alpha 1, skeletal muscle): located in, ISS (part of mesenchymal stem cell)
- CXADR: located in, ISS
- ACTG2 (Actin gamma 2, smooth muscle): located in, ISS (part of mesenchymal stem cell)
- ACTA2 (Actin): located in, ISS (part of mesenchymal stem cell)
- DPYSL3: located in, ISS
- ACTC1 (Actin alpha cardiac muscle 1): located in, ISS (part of mesenchymal stem cell)

cell cortex (cellular component, GO:0005938)
- CTNNB1: located in, ISS

cell junction (cellular component, GO:0030054)
- CTNNB1: located in, ISS

cell leading edge (cellular component, GO:0031252)
- ACTN1: located in, ISS

cell periphery (cellular component, GO:0071944)
- CTNNB1: located in, ISS

cell projection (cellular component, GO:0042995)
- CD44: located in, ISS

cell surface (cellular component, GO:0009986)
- TGFB1: located in, ISS
- BMP2: located in, ISS
- HPN: located in, ISS
- E0A923: located in, ISS
- VEGFA: located in, ISS
- F3: located in, ISS
- SULF1: located in, ISS
- ADRA2B (Alpha-2B adrenergic receptor): located in, ISS

cell-cell contact zone (cellular component, GO:0044291)
- PKP4 (Plakophilin 4): colocalizes with, ISS

cell-cell junction (cellular component, GO:0005911)
- PKP4: located in, ISS
- HPN: located in, ISS (part of spiral ganglion neuron)
- AHI1: located in, ISS
- PAK1: located in, ISS
- CTNNB1: located in, ISS

centriole (cellular component, GO:0005814)
- AHI1: located in, ISS

centrosome (cellular component, GO:0005813)
- TP53: located in, ISS
- AHI1: located in, ISS
- CTNNB1: located in, ISS

chromatin (cellular component, GO:0000785)
- HMGB2: located in, ISS
- K9K2L5: located in, ISS

chromatoid body (cellular component, GO:0033391)
- ASZ1 (Ankyrin repeat, SAM and basic leucine zipper domain-containing protein 1): located in, IDA PMID:10781947
- BMAL1: located in, ISS

chromosome (cellular component, GO:0005694)
- HMGB1: located in, ISS
- P15342 (Sperm histone P2a): located in, ISS

ciliary basal body (cellular component, GO:0036064)
- AHI1: located in, ISS

cilium (cellular component, GO:0005929)
- AHI1: located in, ISS

cis-Golgi network (cellular component, GO:0005801)
- ANGEL1: located in, ISS

clathrin-coated vesicle (cellular component, GO:0030136)
- F6QQS4: NOT located in, ISS

cortical cytoskeleton (cellular component, GO:0030863)
- SLC4A1: located in, ISS

cyclin/CDK positive transcription elongation factor complex (cellular component, GO:0008024)
- CCNT1: part of, ISS

cytochrome complex (cellular component, GO:0070069)
- CYCS: part of, IDA PMID:4344990

cytolytic granule (cellular component, GO:0044194)
- SERPINB1 (Leukocyte elastase inhibitor): located in, ISS

cytoplasm (cellular component, GO:0005737)
- TGFB1: located in, ISS
- GBE1: located in, ISS
- HSPA8: located in, ISS
- B1AB88: located in, ISS
- CAPN3: located in, ISS
- ARL1: located in, ISS
- SERPINB1: located in, ISS
- F7CTS5 (Eukaryotic translation initiation factor 2 subunit 1): located in, ISS
- ACTA1: located in, ISS (part of mesenchymal stem cell)
- PKP4: located in, ISS
- BGLAP: located in, ISS
- CXADR: located in, ISS
- ANXA1: located in, ISS
- HSP90AA1: located in, ISS
- P02801: located in, ISS
- KITLG (Kit ligand): located in, ISS
- HMGB1: located in, ISS
- HSP90AB1: located in, ISS
- EIF4E: located in, ISS
- TFE3 (BHLH domain-containing protein): located in, ISS
- TLR9: located in, IDA PMID:19548205
- HPN: located in, ISS
- GAS2L1: located in, ISS
- MTMR1: located in, ISS
- PLA2G4A: located in, ISS
- FTL: located in, ISS
- TES: located in, ISS
- EPHA4: located in, ISS
- E0A923: located in, ISS
- CAV1: located in, ISS
- VEGFA: located in, ISS
- ACTG2: located in, ISS (part of mesenchymal stem cell)
- PTGS2: located in, ISS
- QKI: located in, ISS
- ACTA2: located in, ISS (part of mesenchymal stem cell)
- RUNX2 (Runt-related transcription factor 2): located in, ISS
- FNIP2 (UDENN FNIP1/2-type domain-containing protein): located in, ISS
- MAGI2: located in, ISS
- FKBP6: located in, ISS
- CD34: located in, ISS
- PTHLH: located in, ISS
- TP53: located in, ISS
- INPP5K: located in, ISS
- MDM2: located in, ISS
- CA3: located in, ISS
- COMT: located in, ISS
- DUSP29: located in, ISS
- HMGB2: located in, ISS
- MME: located in, ISS
- SRY (Sex-determining region Y protein): located in, ISS
- Oas1: located in, ISS
- FTH1: located in, ISS
- CLU: located in, ISS
- EIF4G1: located in, ISS
- F6QQS4: located in, ISS
- PAK1: located in, ISS
- STAT1: located in, ISS
- PDE2A: located in, ISS
- ACTC1: located in, ISS (part of mesenchymal stem cell)
- CA1: located in, ISS
- MX1 (Interferon-induced GTP-binding protein Mx1): located in, ISS
- CRYAA (Alpha-crystallin A chain): located in, ISS
- A2T0Y1: located in, ISS
- EEF1A1: located in, ISS
- P02800: located in, ISS
- CASP1: located in, ISS
- CTNNB1: located in, ISS
- ESR1: located in, ISS
- CLEC3B: located in, ISS
- HSPA5: located in, ISS
- FNIP1 (UDENN FNIP1/2-type domain-containing protein): located in, ISS
- HPGD (15-hydroxyprostaglandin dehydrogenase [NAD(+)]): located in, IDA PMID:17307913
- AIF1: located in, ISS
- IL1A: located in, ISS
- SOD1: located in, ISS

cytoplasmic side of plasma membrane (cellular component, GO:0009898)
- PKP4: located in, ISS
- S100A6: located in, ISS
- RGS1: located in, ISS

cytoplasmic vesicle (cellular component, GO:0031410)
- TLR9: located in, ISS
- HYAL3: located in, ISS
- F6QQS4: located in, ISS

cytoplasmic vesicle membrane (cellular component, GO:0030659)
- AQP2: located in, ISS
- ANXA1: located in, ISS
- AQP11: located in, ISS

cytoskeleton (cellular component, GO:0005856)
- PKP4: located in, ISS
- ACTG1 (Actin gamma 1): located in, ISS
- ACTB: located in, ISS

cytosol (cellular component, GO:0005829)
- B1AB88: located in, ISS
- CAPN3: located in, ISS
- PPM1F: located in, ISS
- CYCS: located in, ISS
- F7BJD8: located in, ISS
- ANGEL1: located in, ISS
- FKBP6: located in, ISS
- DPYSL3: located in, ISS
- HYAL3: located in, ISS
- INPP5K: located in, ISS
- COMT: located in, ISS
- CLU: located in, ISS
- EIF4EBP1: located in, ISS
- PGK1: located in, ISS
- ALDH1A1: located in, ISS
- S100A6: located in, ISS
- PDE2A: located in, ISS
- RIPK3: located in, ISS
- CTNNB1: located in, ISS
- HSPA5: located in, ISS
- AIF1: located in, ISS
- IL1A: located in, ISS
- RGS1: located in, ISS

cytosolic ribosome (cellular component, GO:0022626)
- APOD: located in, ISS

dendrite (cellular component, GO:0030425)
- CRIPT: located in, ISS
- MME: located in, ISS
- APOD: located in, ISS

dendritic shaft (cellular component, GO:0043198)
- CRIPT: located in, ISS

dendritic spine (cellular component, GO:0043197)
- PTPRO: located in, ISS
- CRIPT: located in, ISS
- CTTNBP2: located in, ISS

dense body (cellular component, GO:0097433)
- ACTN1: located in, ISS
- ACTG1: located in, ISS
- ACTB: located in, ISS

desmosome (cellular component, GO:0030057)
- PKP4: located in, ISS

dynein axonemal particle (cellular component, GO:0120293)
- HSP90AB1: located in, ISS

early endosome (cellular component, GO:0005769)
- SERPINB1: located in, ISS
- TLR4: located in, ISS
- ANXA1: located in, ISS
- CFTR: located in, ISS
- F6QQS4: located in, ISS

early endosome membrane (cellular component, GO:0031901)
- ANXA1: located in, ISS
- CFTR: located in, ISS
- SLC9A9: located in, ISS

endocytic vesicle (cellular component, GO:0030139)
- HYAL3: located in, ISS

endolysosome (cellular component, GO:0036019)
- TLR9: located in, ISS

endoplasmic reticulum (cellular component, GO:0005783)
- ANGEL1: located in, ISS
- TP53: located in, ISS
- INPP5K: located in, ISS
- SULF1: located in, ISS
- PROC: located in, ISS
- CDS1: located in, ISS
- CLU: located in, ISS
- F6QQS4: located in, ISS
- PTGIS: located in, ISS
- PDE2A: located in, ISS
- AQP11: located in, ISS

endoplasmic reticulum lumen (cellular component, GO:0005788)
- HSPA5: located in, ISS

endoplasmic reticulum membrane (cellular component, GO:0005789)
- CYP19A1: located in, ISS
- TLR9: located in, ISS
- CFTR: located in, ISS
- HPN: located in, ISS
- CYP17A1: located in, ISS
- TYRO3: located in, ISS
- CDS1: located in, ISS
- CANX (Calnexin): located in, ISS
- AQP11: located in, ISS

endosome (cellular component, GO:0005768)
- TLR9: located in, ISS
- CAV1: located in, ISS
- F6QQS4: located in, ISS

endosome membrane (cellular component, GO:0010008)
- ANXA1: located in, ISS

euchromatin (cellular component, GO:0000791)
- PSIP1: located in, ISS

exocytic vesicle (cellular component, GO:0070382)
- DPYSL3: colocalizes with, ISS
- IGF1: located in, ISS

external side of plasma membrane (cellular component, GO:0009897)
- CD34: located in, ISS
- Q52MQ6: located in, ISS

extracellular exosome (cellular component, GO:0070062)
- ANXA1: located in, ISS

extracellular matrix (cellular component, GO:0031012)
- F3: located in, ISS
- TGFB3: located in, ISS
- TGFB2: located in, ISS

extracellular region (cellular component, GO:0005576)
- FST (Follistatin): located in, ISS
- ANG: located in, ISS
- TGFB1: located in, ISS
- SFTPA1 (Pulmonary surfactant-associated protein A): located in, ISS
- B1AB88: located in, ISS
- CKB: located in, ISS
- OXT (Oxytocin-neurophysin 1): located in, ISS
- PLA2G1B: located in, ISS
- NAPSA: located in, ISS
- BDNF (Neurotrophic factor BDNF precursor form): located in, ISS
- SERPINB1: located in, ISS
- PNLIP: located in, ISS
- ASIP (Agouti-signaling protein): located in, ISS
- TAC1 (Substance P): located in, ISS
- PTH: located in, ISS
- TIMP1: located in, ISS
- ANXA1: located in, ISS
- IL12A (Interleukin-12 subunit alpha): located in, ISS
- ACP3: located in, ISS (part of cerebrospinal fluid; part of blood serum; part of seminal fluid)
- CALCB (Calcitonin gene-related peptide 2): located in, ISS
- IL5 (Interleukin-5): located in, ISS
- DEFA1: located in, ISS
- INHBA: located in, ISS
- HMGB1: located in, ISS
- HSP90AB1: located in, ISS
- IL1RN (Interleukin-1 receptor antagonist protein): located in, ISS
- FSHB: located in, ISS
- IL10 (Interleukin-10): located in, ISS
- PTGDS: located in, ISS; located in, IDA PMID:10026099
- APOC3 (Apolipoprotein C-III): located in, ISS
- CRISP2 (ShKT domain-containing protein): located in, ISS
- E0A923: located in, ISS
- F7BJD8: located in, ISS
- VEGFA: located in, ISS
- IGF2: located in, ISS
- RBP4 (Retinol-binding protein 4): located in, ISS
- CSN2 (Beta-casein): located in, EXP PMID:12018413
- CKM: located in, ISS
- CHGA (Chromogranin-A): located in, ISS
- F3: located in, ISS
- FN1 (Fibronectin): located in, ISS
- DPYSL3: located in, ISS
- PTHLH: located in, ISS
- HYAL3: located in, ISS
- APOA2 (Apolipoprotein A-II): located in, EXP PMID:15253869
- DCN (Decorin): located in, ISS
- CCL11 (Eotaxin): located in, ISS
- SULF1: located in, ISS
- DNASE1: located in, ISS
- TGFB2: located in, ISS
- HMGB2: located in, ISS
- IGF1: located in, ISS
- NPPA (Natriuretic peptides A): located in, ISS
- CLU: located in, ISS; colocalizes with, ISS
- C9 (Complement component C9): located in, ISS
- IFNB1 (Interferon beta): located in, ISS
- INHA (Inhibin alpha chain): located in, ISS
- MSTN: located in, ISS
- SPINK1 (Serine protease inhibitor Kazal-type 1): located in, ISS
- CD44: located in, ISS
- DBH: located in, ISS
- IL1B: located in, ISS
- APOD: located in, ISS
- IFNG (Interferon gamma): located in, ISS
- CGA: located in, ISS
- LEP (Leptin): located in, ISS
- CRISP3 (Cysteine-rich secretory protein 3): located in, ISS
- IBSP (Integrin-binding sialoprotein): located in, ISS
- CLEC3B: located in, ISS
- IGFBP-2 (Insulin-like growth factor-binding protein 2): located in, ISS
- CCL2 (C-C motif chemokine 2): located in, ISS
- IGFBP-3 (Thyroglobulin type-1 domain-containing protein): located in, ISS
- WNT2 (Protein Wnt-2): located in, ISS
- IL18: located in, ISS
- IL6 (Interleukin-6): located in, ISS
- IL1A: located in, ISS
- CALCA (Calcitonin gene-related peptide 1): located in, ISS

ferritin complex (cellular component, GO:0070288)
- FTL: part of, ISS

filamentous actin (cellular component, GO:0031941)
- DPYSL3: part of, ISS

filopodium (cellular component, GO:0030175)
- ACTA1: located in, ISS (part of mesenchymal stem cell)
- CXADR: located in, ISS
- KITLG: located in, ISS
- ACTG2: located in, ISS (part of mesenchymal stem cell)
- ACTA2: located in, ISS (part of mesenchymal stem cell)
- ACTC1: located in, ISS (part of mesenchymal stem cell)

focal adhesion (cellular component, GO:0005925)
- ACTN1: located in, ISS
- ACTG1: located in, ISS
- ACTB: located in, ISS

follicle-stimulating hormone complex (cellular component, GO:0016914)
- FSHB: part of, ISS
- CGA: part of, ISS

glomerular endothelium fenestra (cellular component, GO:0036053)
- CD34: part of, ISS

granular component (cellular component, GO:0001652)
- CLEC3B: located in, ISS

growth cone (cellular component, GO:0030426)
- ANG: located in, ISS
- CXADR: located in, ISS
- DPYSL3: located in, ISS

heterochromatin (cellular component, GO:0000792)
- PSIP1: located in, ISS

hyaluranon cable (cellular component, GO:0036117)
- HYAL3: located in, ISS

inclusion body (cellular component, GO:0016234)
- MT3: located in, ISS

inhibin A complex (cellular component, GO:0043512)
- INHBA: part of, ISS

inner dense plaque of desmosome (cellular component, GO:0090637)
- ACTN1: located in, ISS
- VCL: located in, ISS

intercalated disc (cellular component, GO:0014704)
- CXADR: located in, ISS

intercellular bridge (cellular component, GO:0045171)
- CD34: located in, ISS

intracellular membrane-bounded organelle (cellular component, GO:0043231)
- CLU: located in, ISS
- HSPA5: located in, ISS

lamellipodium (cellular component, GO:0030027)
- ACTN1: located in, ISS
- ACTA1: located in, ISS (part of mesenchymal stem cell)
- KITLG: located in, ISS
- ACTG2: located in, ISS (part of mesenchymal stem cell)
- ACTA2: located in, ISS (part of mesenchymal stem cell)
- DPYSL3: located in, ISS
- ACTC1: located in, ISS (part of mesenchymal stem cell)
- PTPRM: located in, ISS
- AIF1: located in, ISS

lamellipodium membrane (cellular component, GO:0031258)
- CD44: located in, ISS

late endosome membrane (cellular component, GO:0031902)
- SLC9A9: located in, ISS

lateral plasma membrane (cellular component, GO:0016328)
- ACTN1: located in, ISS
- ANXA1: located in, ISS
- PTPRO: located in, ISS

lipopolysaccharide receptor complex (cellular component, GO:0046696)
- TLR4: part of, ISS

lysosomal membrane (cellular component, GO:0005765)
- HSPA8: located in, ISS; is active in, ISS
- ATP1A1: located in, ISS
- MFSD12: located in, ISS

lysosome (cellular component, GO:0005764)
- NAPSA: located in, ISS
- TLR9: located in, ISS
- F7BJD8: located in, ISS
- CD34: located in, ISS
- HYAL3: located in, ISS
- FTH1: located in, ISS
- F6QQS4: located in, ISS
- IL1B: located in, ISS
- MFSD12: located in, ISS

mediator complex (cellular component, GO:0016592)
- MED1: part of, ISS

melanosome (cellular component, GO:0042470)
- HSPA8: located in, ISS
- TFRC: located in, ISS
- HSP90AA1: located in, ISS
- HSP90AB1: located in, ISS
- ATP1A1: located in, ISS
- HSPA5: located in, ISS

melanosome membrane (cellular component, GO:0033162)
- MFSD12: located in, ISS

membrane (cellular component, GO:0016020)
- PTGES: located in, ISS
- ANXA1: located in, ISS
- GSDME: located in, ISS
- CFTR: located in, ISS
- ATP1A1: located in, ISS
- INPP5K: located in, ISS
- GNAT1 (G protein subunit alpha transducin 1): located in, ISS (part of pinealocyte; part of pineal body)
- F6QQS4: located in, ISS
- FSHR: located in, ISS
- TLR2: located in, ISS

membrane attack complex (cellular component, GO:0005579)
- C9: part of, ISS

membrane raft (cellular component, GO:0045121)
- CXADR: located in, ISS
- CAV1: located in, ISS
- HYAL3: located in, ISS
- SULF1: located in, ISS
- F6QQS4: located in, ISS
- TLR2: located in, ISS

microtubule (cellular component, GO:0005874)
- GAS2L1: colocalizes with, ISS

microvillus (cellular component, GO:0005902)
- TGFB1: colocalizes with, ISS
- HYAL3: located in, ISS
- CD44: located in, ISS

midbody (cellular component, GO:0030496)
- PKP4: colocalizes with, ISS

mitochondrial inner membrane (cellular component, GO:0005743)
- CYP11A1: located in, ISS
- MT-ND2: located in, ISS
- MT-ND5: located in, ISS
- MT-ND3: located in, ISS
- MT-CO1: located in, ISS
- MT-ND6: located in, ISS
- MT-CYB (Cytochrome b): located in, ISS
- MT-CO2: located in, ISS
- MT-ND4: located in, ISS
- CLU: located in, ISS
- MT-ND4L: located in, ISS
- MT-ND1: located in, ISS
- MT-CO3: located in, ISS

mitochondrial matrix (cellular component, GO:0005759)
- TP53: located in, ISS
- PGK1: located in, ISS
- STAR: located in, ISS

mitochondrial membrane (cellular component, GO:0031966)
- CLU: located in, ISS

mitochondrial outer membrane (cellular component, GO:0005741)
- UBB (Polyubiquitin-B): located in, ISS
- MAOA: located in, ISS
- HK2: located in, ISS
- CPT1A: located in, ISS
- STAR: located in, ISS

mitochondrion (cellular component, GO:0005739)
- IFI6 (Putative 6-16 protein): located in, ISS
- HSP90AA1: located in, ISS
- TP53: located in, ISS
- CLU: located in, ISS
- GOT2: located in, ISS
- ALDH2: located in, ISS
- HSPA5: located in, ISS

mitotic spindle (cellular component, GO:0072686)
- PKP4: located in, ISS

motile cilium (cellular component, GO:0031514)
- ANXA1: located in, ISS

myofibril (cellular component, GO:0030016)
- CAPN3: located in, ISS
- MYH7 (Myosin-7): located in, ISS

myosin filament (cellular component, GO:0032982)
- ACTG2: located in, ISS
- MYH7: located in, ISS

neuromuscular junction (cellular component, GO:0031594)
- F2R: located in, ISS

neuron projection (cellular component, GO:0043005)
- CXADR: located in, ISS
- INPP5K: located in, ISS
